microRNA set: USP5
Species: Homo sapiens
Database: miEAA, miRTarBase mature

microRNAs (25):
hsa-miR-1260b, hsa-miR-1256, hsa-miR-182-5p, hsa-miR-525-5p, hsa-miR-23c, hsa-miR-4642, hsa-miR-23b-3p, hsa-miR-6770-5p, hsa-miR-484, hsa-miR-223-5p, hsa-miR-3919, hsa-miR-1250-3p, hsa-miR-1180-3p, hsa-miR-124-3p, hsa-miR-1271-5p, hsa-miR-4318, hsa-miR-455-3p, hsa-miR-130a-5p, hsa-miR-6501-3p, hsa-miR-23a-3p, hsa-miR-96-5p, hsa-miR-3180-5p, hsa-miR-520a-5p, hsa-miR-30a-5p, hsa-miR-8080
